Organism: Caenorhabditis elegans
Source: WormEnrichr library Coexpression Predicted GO Biological Process 2018
Set type: genes predicted for the term from their co-expression with genes already linked to it

Genes (143):
myrf-1, hpd-1, sdha-1, mca-2, tmem-135, acox-1.1, mans-2, zipt-2.1, catp-1, dlk-1, AC3.5, ctl-2, gba-1, slc-36.2, rig-6, camt-1, mxl-3, gas-1, ctsa-2, got-1.2, daf-22, acy-3, act-5, C14H10.3, unc-49,
ncr-1, F54D1.6, gon-2, pept-1, haf-9, alp-1, bli-3, tdo-2, tub-2, asb-2, mlc-1, C18B2.5, ctsa-3.1, hacl-1, itr-1, vha-16, bas-1, fozi-1, acox-3, dhs-28, sma-5, soc-2, mrp-1, ets-4, pgp-10,
deb-1, K02F3.2, catp-7, lfe-2, Y47G6A.5, vha-5, adt-2, ceh-18, lonp-2, bar-1, sma-10, eef-1A.2, cpt-2, inx-16, egl-15, C38H2.2, Y32F6A.4, saeg-1, fbl-1, klf-1, nep-2, hlh-11, him-4, T04B8.5, Y38F2AR.12,
nhl-1, ZC190.4, kcc-1, smp-2, gta-1, gon-1, vab-19, dpyd-1, R07E3.1, pat-2, tbc-14, pat-12, hif-1, dhcr-24, pbo-4, Y32F6B.1, lev-11, ace-2, trak-1, csq-1, apy-1, mca-3, pod-2, tat-2, Y70G10A.3,
pde-6, gpd-2, cpz-2, B0303.11, eps-8, pmt-1, gob-1, fshr-1, pcp-1, pcp-3, cpna-1, strt-10, bcat-1, kin-2, acl-7, maoc-1, F56F10.1, abt-4, kcc-2, let-805, pgp-3, gcp-2.1, haf-4, tpa-1, catp-5,
acox-1.6, gpd-3, egl-44, nkb-3, ppm-2, twk-8, nhx-2, C37C3.2, ZK550.6, unc-82, tax-6, nhx-8, gtl-1, snf-3, egl-8, vha-20, vha-6, ctl-1

Set: negative regulation of lipid localization (GO:1905953)
